anemia
Rattus norvegicus, Rat Genome Database, Mammalian Phenotype annotations

less than normal levels of red blood cells and/or hemoglobin within red blood cells, or volume of packed red blood cells in the bloodstream, resulting in insufficient oxygenation of tissues and organs

Identifier: MP:0001577
Synonyms: anaemia
Parent terms: is a abnormal blood cell morphology/development
Child terms with annotated genes: macrocytic anemia (1)

Genes whose perturbation gives this phenotype (1):
- Apc (APC regulator of WNT signaling pathway): PMID:17360473

Further genes annotated to more specific terms (1):
- Kit (KIT proto-oncogene receptor tyrosine kinase)
